GO term: phosphoribosylglycinamide formyltransferase activity
Species: Caenorhabditis elegans
Database: Gene Ontology annotations
Description: Catalysis of the reaction: 10-formyltetrahydrofolate + N1-(5-phospho-D-ribosyl)glycinamide = tetrahydrofolate + N2-formyl-N1-(5-phospho-D-ribosyl)glycinamide.
Identifier: GO:0004644
Parent terms: is a hydroxymethyl-, formyl- and related transferase activity
Aspect: molecular function
Evidence codes: IEA electronic annotation

Genes annotated directly (1):
- F38B6.4 (Phosphoribosylglycinamide formyltransferase): enables, IEA
